Set: reps1
Organism: Homo sapiens
Source: Harmonizome dataset GeneRIF Biological Term Annotations
Set type: biological term
Association: gene-biological term associations from literature-supported statements describing functions of genes
Measurement: association by literature curation
RALBP1 associated Eps domain containing 1. This gene encodes a signaling adaptor protein with two EH domains that interacts with proteins that participate in signaling, endocytosis and cytoskeletal changes. The encoded protein has been found in association with intersectin 1 and Src homology 3-domain growth factor receptor-bound 2-like (endophilin) interacting protein 1 when intersectin 1 was isolated from clathrin-coated pits. The encoded protein has also been shown to interact with amphiphysin, a cytoplasmic protein at the surface of synaptic vesicles. Alternative splicing results in multiple transcript variants encoding different isoforms. [provided by RefSeq, Mar 2014] (NCBI Entrez Gene Database, 85021)

Genes (2):
SGIP1, REPS1
